Cell type: Naive B cell, Lung, Non-small Cell Lung Cancer
Species: Homo sapiens
Database: CellMarker 2.0
Cell Ontology: CL:0000788
Papers: Single-cell transcriptome and antigen-immunoglobin analysis reveals the diversity of B cell in non-small cell lung cancer. Genome biology 2020 (PMID 32580738)
Tissue: Lung
Condition: Non-small Cell Lung Cancer

Marker genes (5):
- CD19 (CD19 molecule): experiment (PMID 32580738)
- CD22 (CD22 molecule): experiment (PMID 32580738)
- CD83 (CD83 molecule): experiment (PMID 32580738)
- MS4A1 (membrane spanning 4-domains A1): experiment (PMID 32580738)
- TCL1A (TCL1 family AKT coactivator A): experiment (PMID 32580738)
